NBEAP1 (Homo sapiens): relations recorded in curated interaction databases

NBEAP1 interacts with HNRNPL (BioGRID) [PMID 28611215].